Organism: Homo sapiens
Source: Harmonizome
Gene-disease associations curated from genetic association studies

body weight; diabetes mellitus, type 2; obesity: BDNF, FTO, MC4R, SH2B1
  disease cluster belonging to disease group metabolic (Genetic Association Database)
leukemia; lupus erythematosus, systemic; systemic lupus erythematosus: HFE
  disease cluster belonging to disease group cancer (Genetic Association Database)
migraine disorders; migraine with aura: LDLR
  disease cluster belonging to disease group neurological (Genetic Association Database)
arteriosclerosis; brain ischemia; recurrence: APOE
  disease cluster belonging to disease group cardiovascular (Genetic Association Database)
arthritis, rheumatoid; lupus erythematosus, systemic; rheumatoid arthritis; sjogren's syndrome; systemic lupus erythematosus: MBL2
  disease cluster belonging to disease group immune (Genetic Association Database)
vascular nad(p)h oxidase activity: CYBA
  disease cluster belonging to disease group cardiovascular (Genetic Association Database)
disease models, animal; hemochromatosis; iron overload; liver cirrhosis: HFE
  disease cluster belonging to disease group unknown (Genetic Association Database)
brain neoplasms; chromosome aberrations; chromosome abnormality; glioma: IDH1, IDH2
  disease cluster belonging to disease group cancer (Genetic Association Database)
deafness; hearing loss: NR4A2
  disease cluster belonging to disease group other (Genetic Association Database)
blond vs brown hair color: KITLG, MC1R, OCA2, SLC24A4, TPCN2
  disease cluster belonging to disease group other (Genetic Association Database)
dental plaque; periodontitis: IL10
  disease cluster belonging to disease group infection (Genetic Association Database)
amyotrophic lateral sclerosis; dementia: GRN, TARDBP
  disease cluster belonging to disease group neurological (Genetic Association Database)
nervous system diseases; rett syndrome: MECP2
  disease cluster belonging to disease group neurological (Genetic Association Database)
carcinoma, hepatocellular; liver neoplasms; neoplasm recurrence, local: MAD1L1
  disease cluster belonging to disease group cancer (Genetic Association Database)
aggressive periodontitis; dental caries; periodontitis; periodontitis, juvenile: DEFB1
  disease cluster belonging to disease group infection (Genetic Association Database)
ischemia; myocardial infarction; stroke; revascularization, urgent: ITGA2B
  disease cluster belonging to disease group cardiovascular (Genetic Association Database)
papillary thyroid carcinoma: BRAF, IL6
  A thyroid carcinoma that is characterized by the small mushroom shape of the tumor which has a stem attached to the epithelial layer. (Human Disease Ontology, DOID_3969)
heart disease, ischemic; myocardial infarction; sudden cardiac death: GP1BA, ITGA2
  disease cluster belonging to disease group cardiovascular (Genetic Association Database)
esophageal neoplasms; head and neck neoplasms; respiratory tract neoplasms: KLRK1
  disease cluster belonging to disease group cancer (Genetic Association Database)
hypertension; retinal artery occlusion: ACE
  disease cluster belonging to disease group unknown (Genetic Association Database)
serum insulin levels in obese: LEPR
  disease cluster belonging to disease group metabolic (Genetic Association Database)
graft vs host disease; leukemia, myelogenous, chronic, bcr-abl positive: HLA-A, HLA-DPB1
  disease cluster belonging to disease group cancer (Genetic Association Database)
arteriovenous malformations; congenital arteriovenous malformation; hemorrhage: TNF
  disease cluster belonging to disease group cardiovascular (Genetic Association Database)
opioid drug (tramadol) metabolite ratios: CYP2D6
  disease cluster belonging to disease group chemdependency (Genetic Association Database)
alcoholic neuropathy; alcoholism; folic acid deficiency; hyperhomocysteinemia; liver diseases, alcoholic: MTHFR
  disease cluster belonging to disease group unknown (Genetic Association Database)
alveolar bone loss; periodontal attachment loss; periodontal pocket: IL1A
  disease cluster belonging to disease group unknown (Genetic Association Database)
non-allergic nasal polyposis: GSTM1, GSTP1, GSTT1
  disease cluster belonging to disease group other (Genetic Association Database)
hyperhomocysteinemia; hyperlipidemias: APOE, MTHFR, MTR
  disease cluster belonging to disease group metabolic (Genetic Association Database)
multiple organ failure; wounds and injuries: IL10
  disease cluster belonging to disease group unknown (Genetic Association Database)
bone marrow diseases; lupus erythematosus, systemic; systemic lupus erythematosus: GSTM1, GSTP1, GSTT1
  disease cluster belonging to disease group unknown (Genetic Association Database)

Collection: GAD Gene-Disease Associations
